CIC (capicua transcriptional repressor)
Homo sapiens, ChEA3, ARCHS4 co-expression library

Content: the 300 genes whose expression follows the factor's most closely across public RNA-seq samples

Co-expressed genes (300):
PRR12, ATN1, SBF1, ZNF865, PPP1R9B, PRRC2A, SCAF1, NCOR2, MINK1, MAPK8IP3, TNRC18, INTS1, ERF, ZMIZ2, LENG8, FBRS, PPP1R12C, PKD1P1, TMEM259, ATXN7L3, BTBD2, SKI, TAOK2, REXO1, KMT2B,
TNK2, PIP5K1C, PCNX3, ZC3H7B, PTPN23, SNRNP70, ZDHHC8, PPP6R1, FBRSL1, PITPNM1, INPPL1, ANAPC2, BAG6, FBXL19, SCRIB, KMT2D, PKD1, BCL9L, ACAP3, MLLT1, WDTC1, MLLT6, U2AF2, UPF1, HNRNPUL1,
MAP7D1, TLE5, SBNO2, SRRM2, ULK1, SREBF2, RAI1, CSNK1G2, NEURL4, PNPLA6, CEP170B, GIT1, PRRC2B, SYMPK, PLEKHM2, STRN4, DGKZ, SF1, PKN1, GSK3A, SYNGAP1, PRKCSH, PLXNB2, CAPN15, PBX2,
PRKACA, ATXN2L, GRK2, MED25, KDM5C, GNB2, PACS1, DNM2, NACC1, HCFC1, CLCN7, MEGF8, SRCAP, GIGYF1, TFE3, CHD3, ARHGEF2, ARHGDIA, KLF16, ANKRD52, CLASRP, GRINA, OGFR, DVL1, ZSWIM8,
DAB2IP, CPSF1, SEPTIN9, MEF2D, SF3A2, KIFC2, GNB1, CLSTN1, CAMTA2, CNOT3, ARFGAP1, MARK2, HDAC7, CENPB, ZBTB7B, SGSM2, DNAJC5, IRF2BP1, AKT1, INF2, WIZ, MYO9B, NELFB, ABHD17A, DCAF15,
TBC1D9B, RAVER1, MYH9, SUN2, ZNF598, LTBP3, ZNF512B, RAPGEF1, SUPT6H, SH3BP5L, MPRIP, KLC2, MTA1, MTSS2, SEC16A, GNAI2, NUCB1, MIB2, ACIN1, DNAJB2, TRAF7, EHBP1L1, DGCR2, RNF44, MAP3K11,
LZTS2, MAZ, CDC42BPB, DENND4B, ADD1, KLF13, ABR, PHRF1, PLCG1, RPS6KA4, MOGS, ARHGEF11, AP2A1, TYK2, TSC2, RAB35, SIN3B, IQSEC1, PIEZO1, ADGRL1, SLC4A2, CHERP, TNPO2, CLPTM1, SLC2A4RG,
AGRN, ATP13A2, LRP10, XAB2, SMG5, TLN1, POM121, EML3, LMF2, GAK, CLSTN3, PI4KA, UBTF, ARF3, NDOR1, SH3GLB2, LDB1, ZYX, AKT1S1, ARAP1, TRIM8, ABCA2, CLUH, CARM1, MAFK,
ACTN4, SREBF1, TMEM184B, ATP6V0C, ZBTB4, CABIN1, HDAC5, MGRN1, EPN1, LASP1, RXRA, DVL3, CIZ1, PLEC, CTDNEP1, EVI5L, CHPF2, MAP2K2, MAP3K10, CALM3, REPIN1, PIK3R2, SART1, ARHGEF1, HNRNPL,
MBD6, UBALD1, LMTK3, ARHGEF18, RERE, EEF2, WDR81, PGAP6, HDAC10, HNRNPUL2-BSCL2, ITPK1, TOM1L2, NFE2L1, TTYH3, SF3A1, SETD1A, STK11, ABL1, GDI1, MGAT4B, CSNK1D, CAPNS1, MXD4, FLNA, SELENON,
NUMA1, PTPA, FAM193B, TGFB1, USP19, MED15, LRP3, CPSF7, GANAB, NBEAL2, ZER1, SDF4, STAT6, CNOT12, TRIM28, KCNAB2, SZRD1, RARA, PHC2, ARHGAP23, AP3D1, FAM168B, ZNF787, PXN, DCTN1,
TMEM94, TMEM63B, ZFAND3, HIRA, NDST1, PFKL, CSK, NLGN2, HNRNPUL2, PACS2, SPTAN1, JADE2, MBOAT7, SETD1B, NFIC, ZNF358, DLG4, NOP9, RAB43, SLC38A10, ATP13A1, LMTK1, ARHGAP35, CBX7, FURIN
